Set: miRNA targets in ECM and membrane receptors Homo sapiens WP2911
Species: Homo sapiens
Database: Enrichr library WikiPathways 2016
Set type: genes taking part in a curated pathway
Resource: http://www.wikipathways.org/index.php/Download_Pathways

Genes (41):
COL1A2 COL3A1 COL4A1 COL4A2 COL5A1 COL5A2 COL5A3 COL6A1 COL6A2 COL6A3 FN1 ITGA1 ITGA11 ITGB5 ITGB6 LAMA4 LAMB2 LAMC1 LOC100505984 MIR107 MIR141 MIR148B MIR15B MIR219A1 MIR25
MIR30B MIR30C1 MIR30D MIR429 MIR532 MIR548AA1 MIR548AA2 MIR548D1 MIR548D2 MIR589 MIR7-1 MIR92A2 SDC2 THBS1 THBS2 TNXB
